Organism: Homo sapiens
Source: miEAA, GO Annotations indirect mature

microRNAs (7):
- hsa-miR-1237-3p
- hsa-miR-1248
- hsa-miR-3121-3p
- hsa-miR-3163
- hsa-miR-4446-5p
- hsa-miR-6868-3p
- hsa-miR-95-5p

microRNA set: mammillothalamic axonal tract development (GO:0061374)
